regulation of cyclase activity
Homo sapiens, Harmonizome dataset GO Biological Process Annotations 2015

Any process that modulates the frequency, rate or extent of cyclase activity. (Gene Ontology, GO_0031279)

Link: http://amigo.geneontology.org/amigo/term/GO:0031279
Set type: biological process

Genes (91):
ACR, ADCYAP1, ADCYAP1R1, ADORA2A, ADORA2B, ADORA3, ADRA2A, ADRB1, ADRB2, ADRB3, AVPR2, CALCA, CALCR, CAP1, CAP2, CCR2, CHRM1, CHRM2, CHRM3, CHRM4, CHRM5, CRHR1, DRD1, DRD2, DRD3,
DRD4, DRD5, EDNRA, EDNRB, FSHR, GABBR1, GABBR2, GALR1, GALR2, GALR3, GHRHR, GIPR, GLP1R, GNAI2, GNAI3, GNAL, GNG7, GPER1, GPR161, GPR21, GPR52, GPR87, GRM2, GRM3, GRM7,
GUCA1A, GUCA1B, GUCA1C, GUCA2A, GUCA2B, HRH1, HRH2, HRH3, HRH4, HTR4, LHCGR, LTB4R2, MAPK14, MAPK3, MAPK8, NF1, NHERF4, NOS1, NOS2, NOS3, NPFFR2, NPR3, NTRK1, NTRK2, OPRM1,
P2RY11, P2RY13, PALM, PRKCA, RAF1, RCVRN, RUNDC3A, TAAR1, TAAR2, TAAR5, TAAR6, TAAR8, TIMP2, TSHR, VIP, VIPR2
